Organism: Homo sapiens
Source: Harmonizome dataset CTD Gene-Chemical Interactions
Set type: chemical
Association: gene-chemical associations by manual literature curation
Measurement: association by literature curation

Genes (63):
- CYP2B6 (cytochrome P450 family 2 subfamily B member 6)
- CYP1B1 (cytochrome P450 family 1 subfamily B member 1)
- PHB1 (prohibitin 1)
- CASP7 (caspase 7)
- CYP3A4 (cytochrome P450 family 3 subfamily A member 4)
- GSR (glutathione-disulfide reductase)
- GPX1 (glutathione peroxidase 1)
- SCN3B (sodium voltage-gated channel beta subunit 3)
- CES1 (carboxylesterase 1)
- CASP9 (caspase 9)
- CYP1A2 (cytochrome P450 family 1 subfamily A member 2)
- FSHB (follicle stimulating hormone subunit beta)
- CAT (catalase)
- PPP3CA (protein phosphatase 3 catalytic subunit alpha)
- BCL2L1 (BCL2 like 1)
- ACHE (acetylcholinesterase (Yt blood group))
- NOS2 (nitric oxide synthase 2)
- BAX (BCL2 associated X, apoptosis regulator)
- MAPKAPK5 (MAPK activated protein kinase 5)
- PDIA3 (protein disulfide isomerase family A member 3)
- STAR (steroidogenic acute regulatory protein)
- AR (androgen receptor)
- CYP19A1 (cytochrome P450 family 19 subfamily A member 1)
- SNAP25 (synaptosome associated protein 25)
- SCN1B (sodium voltage-gated channel beta subunit 1)
- SCN10A (sodium voltage-gated channel alpha subunit 10)
- CYP2D6 (cytochrome P450 family 2 subfamily D member 6 (gene/pseudogene))
- CYCS (cytochrome c, somatic)
- PEBP1 (phosphatidylethanolamine binding protein 1)
- GPT (glutamic--pyruvic transaminase)
- TP53 (tumor protein p53)
- ALPL (alkaline phosphatase, biomineralization associated)
- PARP1 (poly(ADP-ribose) polymerase 1)
- GOT1 (glutamic-oxaloacetic transaminase 1)
- HBEGF (heparin binding EGF like growth factor)
- DRD2 (dopamine receptor D2)
- CYP2E1 (cytochrome P450 family 2 subfamily E member 1)
- SOD1 (superoxide dismutase 1)
- CASP3 (caspase 3)
- NR1I3 (nuclear receptor subfamily 1 group I member 3)
- MAOA (monoamine oxidase A)
- SCN3A (sodium voltage-gated channel alpha subunit 3)
- NDUFV2 (NADH:ubiquinone oxidoreductase core subunit V2)
- CYP2C9 (cytochrome P450 family 2 subfamily C member 9)
- HSPD1 (heat shock protein family D (Hsp60) member 1)
- CES2 (carboxylesterase 2)
- CYP1A1 (cytochrome P450 family 1 subfamily A member 1)
- RAF1 (Raf-1 proto-oncogene, serine/threonine kinase)
- EGFR (epidermal growth factor receptor)
- KYAT1 (kynurenine aminotransferase 1)
- LHB (luteinizing hormone subunit beta)
- FOS (Fos proto-oncogene, AP-1 transcription factor subunit)
- PAFAH1B2 (platelet activating factor acetylhydrolase 1b catalytic subunit 2)
- INA (internexin neuronal intermediate filament protein alpha)
- STMN1 (stathmin 1)
- GJC2 (gap junction protein gamma 2)
- KYNU (kynureninase)
- BCL2 (BCL2 apoptosis regulator)
- NR1I2 (nuclear receptor subfamily 1 group I member 2)
- ATP5PD (ATP synthase peripheral stalk subunit d)
- IDH3A (isocitrate dehydrogenase (NAD(+)) 3 catalytic subunit alpha)
- ESR1 (estrogen receptor 1)
- JUN (Jun proto-oncogene, AP-1 transcription factor subunit)

Gene set: cypermethrin
A carboxylic ester resulting from the formal condensation between 3-(2,2-dichlorovinyl)-2,2-dimethylcyclopropanecarboxylic acid and the alcoholic hydroxy group of hydroxy(3-phenoxyphenyl)acetonitrile. (Chemical Entities of Biological Interest Ontology, CHEBI_4042)
Link: http://ctdbase.org/detail.go?type=chem&acc=C017160
